Organism: Homo sapiens
Source: ChEA3 tissue library, breast
Content: genes co-expressed with the factor in samples of this tissue

Co-expressed genes (300):
WDFY3, ASXL2, USP34, MIB1, ALMS1, CEP350, XPO4, BIRC6, TRIP12, UHMK1, PTBP3, PDS5A, ANKRD17, USP24, ZMYM4, CEP192, ZBED6, ERCC6L2, MGA, RLIM, ELK4, RC3H2, ZNF460, ZNF507, NSD1,
ASH1L, PIK3C2A, RIF1, MKLN1, TAOK1, APC, LATS1, ICE1, RANBP2, USP9X, DNAJC13, ZZZ3, RBM12B, ZNF510, MAP3K2, CREB1, PRR14L, HELZ, ECPAS, ZBTB41, BRCA2, QSER1, LTN1, FRYL, ZNF451,
ZMYM1, DICER1, ATR, KLHL11, BCLAF1, PRKDC, SMARCAD1, RNF169, SETX, SBNO1, SOS1, ZNF148, TASOR, LNPK, NUP205, RO60, LARP4, SP3, LRRC58, PANK3, RBM12, ASCC3, HECTD1, PHF3, STRN,
TOPBP1, UBR2, ZNF644, AKAP11, ZC3H11A, FANCM, SMG1, SCAF8, UBR3, OTUD4, DCUN1D4, IDE, ARL5B, AFF4, OTULIN, KIF5B, PPAT, ARHGAP5, DMXL1, AQR, ATAD2B, NR2C2, PIKFYVE, G3BP1, NOTCH2,
ZNF398, ARFGEF2, NHLRC2, SELENOI, ANKIB1, ZFR, CNOT1, STAG1, NUP153, ASPM, ZNF260, CAND1, ZFX, NCBP1, WAPL, AHCTF1, CHD8, RBM27, ARID2, RALGAPA1, GPSM2, GSK3B, NUP58, ZHX1, ZNF407,
STAM2, HAPSTR1, SRP72, RP11-598P20.3, ARL5A, PPP4R2, VCPIP1, BLTP3B, PUM2, INO80D, CKAP5, SMAD5, USF3, GEN1, HUWE1, FAM91A1, YES1, ATL3, ATF7IP, NFXL1, CBX5, MTRNR2L8, SOCS4, TASOR2, ZBTB24,
NUP155, NIPBL, ERBIN, PPP6R3, RAD18, TJP1, MAP4K3, NAA25, DNAJB14, MKI67, ZNF484, CANX, UGGT1, LRP6, SIX4, CILK1, TAS2R50, TAF2, AGFG1, SMCHD1, ANAPC1, VPS13A, MATR3, LRBA, FNIP1,
POLQ, TMEM33, MDN1, CD2AP, NF1, NUCKS1, GFPT1, UBN2, SMC6, ANKRD61, SP1, PSMD10P1, OTUD6B, TNPO1, RBAK, XPO1, WASHC4, PLEKHA8, MIER3, SETD7, RP11-506H20.2, SMARCA5, ZBTB6, PKN2, TAS2R13,
KNL1, FBXO28, IQGAP1, PARG, TRAPPC8, ZNF252P, DPP8, SPIRE1, ZNF24, KIF14, MPHOSPH9, RFX7, DNA2, HIVEP1, MSH6, XPO5, NUFIP2, MED13, DGKH, RBL1, GAS2L3, RICTOR, G2E3, LMBRD2, UBQLN1,
CDC73, KPNA4, NAA15, NDUFS1, SMG1P3, BMPR2, GTF3C4, STARD7, NAPEPLD, DYRK2, ZNF518A, LIN54, FAM20B, VPS13D, SENP1, HEATR1, IARS1, CHML, APPL1, RPRD1A, ANKRD18EP, HEATR5B, POMK, DMXL2, CTD-2339M3.1,
USP37, BLTP1, ZNF654, STX17, KLHDC10, PTPN11, ATG2B, ATP11B, ACBD5, PTPN4, MTX3, USP38, DDI2, MACF1, UBE4A, SLF2, RIC1, PBRM1, ATXN7, AC092881.1, PGGT1B, GDAP2, GPBP1L1, SGPL1, ATP11C,
PAPOLA, HNRNPU, RNMT, FKTN, ZBTB33, PRPF40A, EPS15, RAB3GAP2, WASL, SSR1, WDR43, COG5, SUCO, GTF2A1, SASS6, ZFP91, ATF2, HELLS, MTRNR2L12, AGO2, UTP15, PDIK1L, LRPPRC, DDX6, NIN

Transcription factor: CLOCK (clock circadian regulator)
